GNL2
Homo sapiens, Enrichr library BioPlex 2017

Set type: proteins that physically interact with the named protein or belong to its complex
Resource: http://bioplex.hms.harvard.edu/

Genes (35):
CDX1 CNBP DGCR8 FGF3 GPATCH4 H1-1 H1-4 H1-6 KNOP1 MECP2 MRPS34 NIFK NOL12 NOP53 NPM1 NSA2 PDGFB PPAN PRR11 RANBP6 RBM34 RBM4 RPL14 RPL18 RPL18A
RPL30 RPL37A RPL8 RRP8 WDR46 ZBTB48 ZC3H3 ZC3HAV1 ZNF2 ZNF512
